Organism: Mus musculus
Source: Enrichr library MGI Mammalian Phenotype 2017
Set type: genes associated with a phenotype

Genes (11):
Bax, Maged1, Pds5b, Erbb3, Dusp1, Alk, Hrk, Gfra3, Artn, Sox10, Gdnf

Set: MP:0001011 abnormal superior cervical ganglion morphology
